abnormality of the aortic valve
Homo sapiens, Harmonizome dataset HPO Gene-Disease Associations

Any abnormality of the aortic valve. (Human Phenotype Ontology, HP_0001646)

Link: http://compbio.charite.de/hpoweb/showterm?id=HP:0001646
Set type: phenotype
Association: gene-phenotype associations by mapping disease genes to disease phenotypes
Measurement: association by data aggregation

Genes (111):
CRKL SMAD6 NOTCH1 SH2B1 TGFBR1 UFD1 FBN2 RFC2 ACSL4 GBA1 C4A KCNE5 IL23R FANCC CHRNG TGFB2 SKI STAT4 B3GAT3 TAF2 NOD2 KANSL1 FOXF1 GLA RPS6KA3
MAPK1 FANCF PALB2 CYP24A1 ADAMTSL2 ABCC9 CCNQ HLA-B TBX1 SLC2A10 VWF FANCD2 MYH11 FANCI BRAF TBL2 IDUA NOTCH2 RAD51C GNPTAB IL12RB2 GTF2I CBL IFT122 CEP57
BAZ1B MEFV B4GALT7 B3GALT6 CHST3 PDSS1 FANCB TGFBR2 LTBP2 BRCA2 FANCM ERCC4 HIRA FANCA WASHC5 TLR4 ANKS6 ELN NKX2-5 SMAD4 EHMT1 FBN1 NR2F2 ADAMTS10 HGD
NAA10 IL12B ARVCF LIMK1 TMEM70 CHD7 GLB1 SMAD3 CLIP2 AMMECR1 SLX4 FLNA ESCO2 NPHP3 BRIP1 FANCE FBLN5 RPL26 MYH7 IL10 ACTB GTF2IRD1 COL1A2 TAB2 SEMA3E
GP1BB GNPTG SNIP1 MLX FANCL COMT D2HGDH FANCG SKIC3 C12orf57 BCR
